Organism: Homo sapiens
Source: Harmonizome dataset GO Biological Process Annotations 2025
Set type: biological process
Association: gene-biological process associations from curated gene annotations
Measurement: association by literature curation

Genes (8):
- F7 (coagulation factor VII)
- F3 (coagulation factor III, tissue factor)
- CDH13 (cadherin 13)
- NTRK3 (neurotrophic receptor tyrosine kinase 3)
- ANGPT2 (angiopoietin 2)
- F2RL1 (F2R like trypsin receptor 1)
- KDR (kinase insert domain receptor)
- VEGFA (vascular endothelial growth factor A)

Gene list: regulation of positive chemotaxis
Any process that modulates the frequency, rate or extent of the directed movement of a motile cell or organism towards a higher concentration in a concentration gradient of a specific chemical. (Gene Ontology, GO_0050926)
Link: http://amigo.geneontology.org/amigo/term/GO:0050926
